microRNA set: cardiac neural crest cell migration involved in outflow tract morphogenesis
Species: Homo sapiens
Database: miEAA, miRPathDB GO Biological process mature

microRNAs (1):
- hsa-miR-1-3p
